multicentric osteolysis-nodulosis-arthropathy spectrum
Homo sapiens, GenCC gene-disease validity submissions

Identifier: MONDO:0018298

Genes (2):
- MMP14 (matrix metallopeptidase 14): supportive (autosomal recessive, Orphanet) PMID:22922033
- MMP2 (matrix metallopeptidase 2): supportive (autosomal recessive, Orphanet) PMID:22922033
